regulation of eating behavior
Caenorhabditis elegans, Gene Ontology annotations

Any process that modulates the frequency, rate or extent of eating behavior.

Identifier: GO:1903998
Synonyms: regulation of eating behaviour
Parent terms: is a regulation of feeding behavior
Regulates: regulates eating behavior
Child terms with annotated genes: regulation of nematode pharyngeal pumping (45); negative regulation of eating behavior (6); positive regulation of eating behavior (10)
Aspect: biological process
Evidence codes: IGI genetic interaction; IMP mutant phenotype

Genes annotated directly (8):
- daf-1 (Cell surface receptor daf-1): involved in, IGI with egl-4 PMID:18316030; IMP PMID:18316030
- daf-2 (Insulin-like receptor subunit beta;Protein kinase domain-containing protein;receptor protein-tyrosine kinase): involved in, IGI with egl-4 PMID:18316030; IMP PMID:18316030
- daf-4 (Cell surface receptor daf-4;Serine/threonine-protein kinase receptor;receptor protein serine/threonine kinase): involved in, IMP PMID:18316030
- daf-7 (Dauer larva development regulatory growth factor daf-7): involved in, IGI with egl-4 PMID:18316030; IMP (occurs in ASI) PMID:18316030
- egl-21 (Carboxypeptidase E): involved in, IMP PMID:18316030
- egl-3 (Neuroendocrine convertase 2): involved in, IMP PMID:18316030
- egl-4 (cGMP-dependent protein kinase;cGMP-dependent protein kinase egl-4): involved in, IGI with daf-1 PMID:18316030; IGI with daf-7 PMID:18316030; IGI with daf-2 PMID:18316030
- unc-31 (Calcium-dependent secretion activator): involved in, IMP PMID:18316030

Further genes annotated to more specific terms (44):
act-5, avr-14, avr-15, cyp-33E2, daf-12, daf-3, eat-16, eat-2, eat-4, egl-19, egl-8, flp-16, flp-3, gar-3, goa-1, gon-14, gpb-2, hid-1, hlb-1, hlh-6, inx-3, itr-1, kin-18, mlc-2, nfi-1,
nhx-2, nlp-1, nlp-14, nlr-1, phb-1, phb-2, rab-3, sam-4, snb-1, snt-1, svh-1, unc-10, unc-104, unc-119, unc-13, unc-17, unc-29, unc-7, zmp-2
